Organism: Homo sapiens
Source: Enrichr library ARCHS4 TFs Coexp
Set type: genes whose expression correlates most with the named gene across public RNA-seq samples
Resource: http://amp.pharm.mssm.edu/archs4

Genes (299):
ABCB10P4, AC006987.6, AC007881.4, AC008914.1, AC026954.6, AC129778.2, AC156455.2, ACOT8, ACTL6B, ADAMTS14, ADD2, ADGRG1, AGO3, AGPAT4, AIG1, AKAP9, AMPH, ANKRD13B, ANKRD20A3P, ANKS3, APBA2, ARIH2, ARK2C, ARL13A, ARL14EP,
ATAT1, ATP6V0A2, ATP8B3, BAZ2B, BCL9, BEND5, BEX4, C16orf95, C2CD4D, CATSPERB, CBFA2T2, CBX5, CCDC142, CCDC184, CCDC40, CDK20, CDRT4, CELF5, CENPV, CEP170, CFAP298, CFDP1, CHCHD6, CHD7, CHIAP2,
CLVS1, CNIH2, COX6CP13, COX7BP1, CPT1C, CRMP1, CT45A10, CT55, CTCFL, CTD-2510F5.6, CTD-2521M24.4, CXADR, DCC, DCX, DDAH2, DDX20, DDX50P1, DHX40, DPYSL2, DPYSL3, DPYSL4, DPYSL5, DRAXIN, DRC5, DSCR4,
DTX3, DYNC2I1, EBP, EEF1A1P30, ELAVL3, ELAVL4, ELFN1, ENTREP3, ESPL1, EZH2, FADS1, FAM171A2, FAM178B, FAM216A, FANCD2, FANCE, FARSA, FEZ1, FNBP1L, FOXG1, FOXP2, FRG1HP, FRMPD1, FRMPD2, FXYD6,
FZD3, GAP43, GATD1, GDAP1, GDAP1L1, GDPD1, GFOD2, GJD2, GLB1L3, GNG2, GNG3, GNG4, GPC2, GPHN, GPR173, GRIN2D, GS1-600G8.4, GTF2H2, GTPBP3, GUCY1B2, H3P12, HAUS6P1, HDAC2, HECW1, HINT1,
HNRNPA1P40, HSD11B1L, HSDL1, ICAM4, IGDCC3, IGF2BP1, INA, INAFM1, IP6K2, IPO9, IRGQ, IRX4, ISLR2, JAKMIP2, JPT1, KCNG4, KCNH8, KDM5B, KIAA0408, KIF3A, KIRREL3, KLHL23, KRI1, LARP4P, LHX2,
LHX5, LINC02210, LRRC4C, MAGEA2, MAGED4B, MAGEF1, MAP1B, MAP1S, MAP2, MAP6, MARCKSL1, MATCAP1, MEIOB, MLLT11, MON1A, MORN4, MPLKIP, MRPL9, MSH5, MTF2, MYEF2, MYT1, NAA16, NARF, NDN,
NDST3, NICOL1, NIPSNAP1, NLGN2, NLGN4X, NME2P1, NMU, NPIPA3, NREP, NSUN5P2, NUP214, OR51B6, OR6K1P, OR7E94P, PAAF1, PAFAH1B3, PAK5, PAM16, PCCA, PCDH17, PCDHB2, PGM5P2, PHF21B, PI4KAP2, POLR1C,
POU3F3, PRAME, PRDX2, PSMG4, PTMAP3, QPCTL, RBFOX2, RBM25, RBM48P1, RCOR2, REEP2, RFX1, RND2, RNF207, RP1-292B18.1, RP1-313L4.4, RP11-1017G21.3, RP11-111M22.2, RP11-270M14.1, RP11-356M20.2, RP11-364B6.2, RP11-477G18.2, RP11-490K7.4, RP11-667M19.1, RP11-77K12.1,
RP3-403A15.1, RP3-449O17.1, RP3-477O4.5, RPL17P25, RPL17P44, RPL23AP29, RPL23AP8, RPL24P2, RPL24P7, RPL27AP, RPL32P34, RPS12P21, RPSAP10, RPSAP5, SAGE1, SALL2, SBK1, SH2D6, SLC14A2, SMARCA4, SNTG1, SOD1P3, SOX1, SOX11, SOX12,
SOX4, STMN1, STMN2, STMN4, STRBP, SVBP, SVOP, TAF11, TAGLN3, TCAM1P, TCERG1, TMEM169, TMEM35A, TMSB15A, TOE1, TPM4P1, TPTE2, TPTEP1, TRAPPC2, TRAPPC2B, TRIM24, TRO, TTC3, TUBA1A, TUBB,
TUBB2A, TUBB2B, TUBB3, UCHL1, UQCC2, VASH2, WFIKKN1, XKR3, XKR4, ZC2HC1A, ZFP82, ZFR2, ZMYND8, ZNF311, ZNF382, ZNF397, ZNF462, ZNF579, ZNF667, ZNF713, ZNF714, ZNF738, ZNF90P3, ZSWIM7

Set: ZNF74 human tf ARCHS4 coexpression
